# OCAPERIDONE

Organism: Homo sapiens
Source: DGIdb

Targets (6):
- HTR1D (5-hydroxytryptamine receptor 1D): inhibitor; GuideToPharmacology
- HTR2A (5-hydroxytryptamine receptor 2A): TTD
- HTR1A (5-hydroxytryptamine receptor 1A): agonist; GuideToPharmacology
- HTR1B (5-hydroxytryptamine receptor 1B): inhibitor; GuideToPharmacology
- DRD2 (dopamine receptor D2): TTD
- CCN2 (cellular communication network factor 2): TTD
